Organism: Rattus norvegicus
Source: Rat Genome Database disease ontology annotations
Evidence codes: ISO sequence orthology

Genes annotated directly (1):
- Pnpt1 (polyribonucleotide nucleotidyltransferase 1): ISO from OMIM; ISO from ClinVar PMID:23084291

Disease: autosomal recessive nonsyndromic deafness 70
An autosomal recessive nonsyndromic deafness that has material basis in mutation in the PNPT1 gene on chromosome 2p16.
Identifier: DOID:0110521
Synonyms: autosomal recessive deafness 70; autosomal recessive deafness 70, with or without adult-onset neurodegeneration; AUTOSOMAL RECESSIVE NONSYNDROMIC HEARING LOSS 70; DFNB70
Parent terms: is a autosomal recessive nonsyndromic deafness
